# panc1

Organism: Homo sapiens
Source: Harmonizome dataset GeneRIF Biological Term Annotations
Set type: biological term
Association: gene-biological term associations from literature-supported statements describing functions of genes
Measurement: association by literature curation

Genes (47):
- RELA (RELA proto-oncogene, NF-kB subunit)
- VEGFA (vascular endothelial growth factor A)
- TERT (telomerase reverse transcriptase)
- PRKD1 (protein kinase D1)
- IQGAP1 (IQ motif containing GTPase activating protein 1)
- PLG (plasminogen)
- FGFR1 (fibroblast growth factor receptor 1)
- FHIT (fragile histidine triad diadenosine triphosphatase)
- EPHB4 (EPH receptor B4)
- PRKCD (protein kinase C delta)
- HIF1A (hypoxia inducible factor 1 subunit alpha)
- XIAP (X-linked inhibitor of apoptosis)
- BSG (basigin (Ok blood group))
- BIRC5 (baculoviral IAP repeat containing 5)
- NTS (neurotensin)
- LPAR3 (lysophosphatidic acid receptor 3)
- CXCL12 (C-X-C motif chemokine ligand 12)
- MMP14 (matrix metallopeptidase 14)
- PIM3 (Pim-3 proto-oncogene, serine/threonine kinase)
- TLR9 (toll like receptor 9)
- DIRAS3 (DIRAS family GTPase 3)
- DKK3 (dickkopf Wnt signaling pathway inhibitor 3)
- LETMD1 (LETM1 domain containing 1)
- POU5F1 (POU class 5 homeobox 1)
- AKT1 (AKT serine/threonine kinase 1)
- SERPINE1 (serpin family E member 1)
- EGF (epidermal growth factor)
- EZR (ezrin)
- RPL39 (ribosomal protein L39)
- LPAR1 (lysophosphatidic acid receptor 1)
- HSPB1 (heat shock protein family B (small) member 1)
- SMAD4 (SMAD family member 4)
- BAD (BCL2 associated agonist of cell death)
- PRKD2 (protein kinase D2)
- RECK (reversion inducing cysteine rich protein with kazal motifs)
- CXADR (CXADR cell adhesion molecule)
- SPARC (secreted protein acidic and cysteine rich)
- BCL2 (BCL2 apoptosis regulator)
- LPAR2 (lysophosphatidic acid receptor 2)
- PRKCB (protein kinase C beta)
- MAPK14 (mitogen-activated protein kinase 14)
- PLAU (plasminogen activator, urokinase)
- TMPRSS9 (transmembrane serine protease 9)
- MMP2 (matrix metallopeptidase 2)
- INSM1 (INSM transcriptional repressor 1)
- EGFR (epidermal growth factor receptor)
- BMP2 (bone morphogenetic protein 2)
